Compound: PF-6683324
Species: Homo sapiens
Database: Probes & Drugs

Targets (5):
- ADRA1A (adrenoceptor alpha 1A): biochemical pActivity 5.1
- NTRK1 (neurotrophic receptor tyrosine kinase 1): biochemical pActivity 9.15; cellular pActivity 5.72
- NTRK2 (neurotrophic receptor tyrosine kinase 2): cellular pActivity 8.59
- KCNH2 (potassium voltage-gated channel subfamily H member 2): biochemical pActivity 4.85
- NTRK3 (neurotrophic receptor tyrosine kinase 3): cellular pActivity 8.96
